# tail-anchored membrane protein insertion into ER membrane

Organism: Xenopus laevis
Source: Gene Ontology annotations
Aspect: biological process
Evidence codes: IEA electronic annotation; ISS sequence or structural similarity

A process of protein insertion into the endoplasmic reticulum (ER) membrane in which a tail-anchored (TA) transmembrane protein is incorporated into an endoplasmic reticulum (ER) membrane. TA transmembrane protein, also named type II transmembrane proteins, contain a single C- terminal transmembrane region.

Genes annotated directly (2):
- get1.L (guided entry of tail-anchored proteins factor 1 L homeolog): acts upstream of or within, IEA
- get1.S (guided entry of tail-anchored proteins factor 1 S homeolog): acts upstream of or within, IEA

Genes annotated directly: acts upstream of or within, ISS (13):
bag6.L bag6.S emc1.L emc10.L emc2.L emc2.S emc4.L emc6.S get4.L get4.S mmgt1.L mmgt1.S ubl4a.S

Identifier: GO:0071816
Synonyms: protein insertion of tail-anchored membrane proteins into ER membrane; tail-anchored membrane protein insertion into endoplasmic reticulum membrane; type II transmembrane protein insertion into ER membrane
Parent terms: is a protein insertion into ER membrane
